Transcription factor: ZNF281 (zinc finger protein 281)
Species: Homo sapiens
Database: ChEA3 tissue library, other lower GI
Content: genes co-expressed with the factor in samples of this tissue

Co-expressed genes (300):
MTMR2, FAM171B, SEPTIN11, XPOT, TEAD1, DGKI, BICC1, MOSPD1, SOCS5, LPCAT2, GSK3B, RECK, RP11-598P20.3, PHTF2, MAML2, BMPR2, RAI14, C5orf22, LRCH2, SACS, FRMD6, SPIRE1, RHBDD1, TNFSF4, FGF2,
RND3, PPP2R3A, SLC49A4, ZNF697, RAB23, WDR47, ADAM17, TAF9B, MINAR1, ZKSCAN8, FYTTD1, WDFY1, DSEL, PANX1, CAMSAP2, LOX, EDA2R, MMGT1, DIPK1A, CFAP97, CUL4B, DYRK3, RFX7, CLIC4, KLF12,
ZBTB21, LNPK, FRS2, CDC27, DCBLD2, MBNL2, POLR2M, KPNA4, SENP1, DDR2, OSTM1, MBTPS2, DOCK11, CHM, ZMAT3, STS, KPNA1, RBPJ, FGF7, KCNK2, MTMR6, HTR2B, SPART, CDK19, ITGAV,
CCSER2, ANKIB1, STYX, PRRG1, FKTN, PCDHGA9, GNAQ, PDGFC, SYT11, OXTR, ATP11C, CD109, ANKRD28, KCND2, CACNA2D1, EEA1, SLC36A4, ZDBF2, NETO1, PCDHGA11, ZNF260, MED1, PCDHGB5, DCTN4, PCDHGA2,
TPM4, PXK, MYO5A, PRRX1, MOSPD2, ADAM9, FNDC3A, ZFR, PRKCI, PSD3, UBXN2B, MDFIC, AFF4, WDCP, COG6, ZNF449, SHOC2, RP11-548H18.2, PIGK, LRP12, TWSG1, PATE2, TRIM37, HACD4, CDK14,
PRRC1, FAP, BAG2, ATMIN, SLAIN2, C6orf120, MAPK1IP1L, TNPO1, CEP170, BPNT2, NSMAF, MEX3C, PTP4A2, UBLCP1, FIGN, DESI2, PCDHGA7, OSBPL8, PYGO1, RIMOC1, TIPRL, TSEN15, RP11-244H3.4, PDCD1LG2, SPATA31H1,
WASF3, PCDHGB1, BLTP3B, ALDH1L2, UBE2G1, SERTAD2, SLC30A6, ANGPT1, SEC23IP, TMEM47, C21orf140, WWC2, MID2, MAPK8, PPP2R5E, RANBP9, ACVR1, NT5E, ASAP1, GTF3C4, ANTXR1, MSANTD3, ADAMTS3, RBMS1, MKX,
HCFC2, PCDHGA4, ASXL2, CTD-2010I16.1, DCUN1D3, TNFRSF19, GPR137B, TAF2, PBRM1, RAB12, RAB8B, ZDHHC2, UBASH3B, GULP1, MANEA, CDC73, SEC24B, SNTB1, FKBP14, GJA3, SLC7A11, RNF38, PAK2, ST6GALNAC3, QSER1,
EXOC5, TSPYL5, EIF2AK2, DRAM1, IARS1, AC008522.1, HTR1B, MTND4P14, LAMA1, NEDD1, WNK1, BNC2, STRN, PLEKHA8, FNIP1, MAP4K5, MAP3K7, RBBP9, ANKRD13C, TMTC1, RB1, SNX18, GOLGA7, LRRC8C, ULBP1,
TSLIG3A, CPNE8, KATNAL1, RNF111, TMEM185B, RP11-111F5.2, CALU, SLC30A7, SMAD5, BRD10, GBE1, RHOQ, DPYSL2, CEP120, SEL1L, ASAP2, DUSP10, FBXL17, EOGT, ITGB1, UTP25, SCN8A, MARCKS, F2R, SLC71A1,
ZNF518B, VGLL3, ZBTB33, QKI, SYNJ1, WNT5A, RP11-730A19.9, PCDH18, SRP68P3, SERINC3, TMX4, DDX20, ATP6V1C1, TMEM39A, ERGIC2, RP11-269G24.7, UBQLN2, ATP7A, LATS2, CH17-164J11.1, MAN2A1, BPGM, AC012065.5, BEND6, ZBTB2,
IRS1, TAB2, ZXDB, ASPH, PCDHGB2, KPNA3, ABCE1, PIK3CA, ROBO1, LYSMD3, ZFP1, VEGFC, PCNX4, ELL2, RLIM, RAB11FIP2, CLIP4, CLOCK, ZFP69B, PCDH15, EMSY, FER, OPN1SW, RBM24, DYM
